Gene list: spliceosomal tri-snRNP complex assembly
Species: Homo sapiens
Database: Harmonizome dataset GO Biological Process Annotations 2025
Description: The formation of a tri-snRNP complex containing U4 and U6 (or U4atac and U6atac) snRNAs and U5 snRNAs and associated proteins. This includes reannealing of U4 and U6 (or U4atac and U6atac) snRNAs released from previous rounds of splicing to reform the U4/U6 snRNP (or U4atac/U6atac snRNP) as well as the subsequent association of the U5 snRNP with the U4/U6 snRNP (or U4atac/U6atac snRNP) to form a tri-snRNP that is ready to reassemble into another spliceosome complex. (Gene Ontology, GO_0000244)
Link: http://amigo.geneontology.org/amigo/term/GO:0000244
Set type: biological process
Association: gene-biological process associations from curated gene annotations
Measurement: association by literature curation

Genes (15):
SART3 PRP4K USP4 LSM2 SRSF10 PRPF3 PRPF8 PRPF19 AAR2 DDX20 PRPF6 SRSF12 TSSC4 PRPF31 CD2BP2
